Organism: Homo sapiens
Source: ChEA3 tissue library, cervix
Content: genes co-expressed with the factor in samples of this tissue

Co-expressed genes (300):
GUF1, FAM135A, RBM25, SOCS4, DNAJB14, ARK2N, PUS7L, HAUS3, REST, DICER1, OTUD4, CLOCK, C2orf69, ZNF260, SMAD5, KIF3A, KRAS, LCOR, UTP23, GJC1, SMC5, UHRF2, RMP64, ZNF132, TTC5,
PRPF40A, AMD1, ZNF189, PYGO1, PCNX4, ZNF675, XPO4, BRCA2, DHX36, TEX10, RGPD6, SLC26A2, ERCC8, ZNF542P, AFDN, DCAF17, FAR1, CUL5, USP45, LIG4, VEZT, FRYL, FOXN2, ZNF33B, RLIG1,
GNB4, SUPT20H, LL22NC03-80A10.6, ZNF529, KPNA1, GTF2H3, MARCHF7, MFSD8, ZMYM2, ANAPC4, G2E3, KLHL9, FAM149B1, HYCC1, TOPORS, JRKL, SPOPL, RNF217, ZNF391, DDX18, USP53, CIBAR1, MOB1A, BAZ1A, POLK,
LATS1, RP11-761N21.2, NUP58, N4BP2, SYNJ2BP, CMTR2, DNM1L, POGLUT1, ANKRD26, HCFC2, NANP, ARL5B, HYCC2, STK4, SGMS2, RASA1, SNX5, ATP13A3, OCLN, ZNF510, SMARCAD1, LCORL, MLH3, UBE3A, SH3YL1,
C3orf38, GTF2H2, U2SURP, ZNF37A, ZNF772, FASTKD2, HNRNPA3, MSL2, B4GALT6, DPY19L4, DCUN1D1, TENT2, FANCM, LUZP1, TPP2, TBL1XR1, MTX3, FEM1B, NCBP1, AP5M1, UBA6, FMNL2, TMEM170A, CEP78, RBBP4,
HSPA4L, FRA10AC1, G3BP1, CTD-2583A14.9, ZNF841, SMC6, BIVM, ALG10, ZNF415, BLOC1S5-TXNDC5, USP31, ZNF845, GNPDA2, USP46, PAPOLA, MTBP, FHOD3, GPATCH2L, ZNF180, SYNCRIP, CCP110, ARHGAP5, RNF14, SS18, ZMYM1,
ZNF699, SPCS3, MTAP, NAA35, INO80D, PGGT1B, TMED5, SKIL, BCLAF1, RPL41P2, RAB18, NOC3L, ZNF595, PEX1, WDR89, ABHD13, SIKE1, ZNF14, TRAPPC6B, ATL3, FASTKD1, ZNF28, OTUD6B, SCFD1, ZBTB11,
STRN3, IMPACT, SNX14, TDRP, ZNF562, FILIP1L, GNPNAT1, ZNF256, QKI, ALS2, UBA5, STX6, CAND1, AASDHPPT, FOXD1, ZNF107, HAPSTR1, CCND2, ATP10D, KLHL42, ZNF654, ZNF24, RP11-325L12.3, POC1B, EPB41L5,
USPL1, SENP6, MAP3K4, IFT70A, CCNT2, ABCE1, CHUK, MIS12, GSTCD, GPR180, TIMM23B, KATNAL1, ALG10B, DZIP3, NSD3, RASA2, CDHR3, ZNF121, LRRC58, RAP1GDS1, ARMC8, HMGB1, ZNF525, PPM1A, MTRF1L,
UTP15, LRRC8B, DCP2, FBXO11, EIF5, CREB1, C21orf91, ZNF649, PSMD12, MFN1, PRPF39, GLS, CRLF3, TAF1A, DNAJC27, GK5, CTSC, ZNF326, DOP1A, RNF138, ARL5A, ABCA11P, TMEM167A, MAP3K2, ZNF644,
NUP54, ZNF730, MINDY2, MSANTD4, RBMXL1, C2CD5, ANKRD18EP, RALGAPB, ZNF480, RPE, ZNF92, MAL2, LRRC8C, HNRNPU, TASOR2, MAP9, NEMF, IL12A, ASCC3, MOB3B, CDS2, CAPRIN2, GRIP1, AGGF1P2, ZNF518B,
RC3H2, CCDC186, ZNF607, ZNF451, ZNF799, DGKH, NUP107, FKTN, ZNF655, HOMER1, TRMT13, NFXL1, PMS1, GEN1, ZNF670, HACE1, RCHY1, DHX15, ZNF878, ZNF564, LYSMD3, CIP2A, HSD17B3, CXorf49, CXorf49B

Transcription factor: ZNF721 (zinc finger protein 721)
